GO term: positive regulation of protein localization to endoplasmic reticulum
Species: Gallus gallus
Database: Gene Ontology annotations
Description: Any process that activates or increases the frequency, rate or extent of protein localization to endoplasmic reticulum.
Identifier: GO:1905552
Synonyms: positive regulation of protein localisation in endoplasmic reticulum; positive regulation of protein localization in endoplasmic reticulum; positive regulation of protein localization in ER; up regulation of protein localisation in endoplasmic reticulum; up regulation of protein localization in endoplasmic reticulum; up regulation of protein localization in ER
Parent terms: is a positive regulation of protein localization; is a regulation of protein localization to endoplasmic reticulum
Regulates: positively regulates protein localization to endoplasmic reticulum
Aspect: biological process
Evidence codes: IEA electronic annotation

Genes annotated directly (1):
- DDRGK1 (DDRGK domain containing 1): involved in, IEA
